Ruxolitinib
Homo sapiens, DSigDB

Evidence: PubChem bioassay activity

Targets (1):
- YES1 (YES proto-oncogene 1, Src family tyrosine kinase): Potency 2.4424 uM
